rap1a
Homo sapiens, Harmonizome dataset GeneRIF Biological Term Annotations

RAP1A, member of RAS oncogene family. This gene encodes a member of the Ras family of small GTPases. The encoded protein undergoes a change in conformational state and activity, depending on whether it is bound to GTP or GDP. This protein is activated by several types of guanine nucleotide exchange factors (GEFs), and inactivated by two groups of GTPase-activating proteins (GAPs). The activation status of the encoded protein is therefore affected by the balance of intracellular levels of GEFs and GAPs. The encoded protein regulates signaling pathways that affect cell proliferation and adhesion, and may play a role in tumor malignancy. Pseudogenes of this gene have been defined on chromosomes 14 and 17. Alternative splicing results in multiple transcript variants. [provided by RefSeq, May 2014] (NCBI Entrez Gene Database, 5906)

Set type: biological term
Association: gene-biological term associations from literature-supported statements describing functions of genes
Measurement: association by literature curation

Genes (15):
- AFDN (afadin, adherens junction formation factor)
- APBB1IP (amyloid beta precursor protein binding family B member 1 interacting protein)
- F11R (F11 receptor)
- GNB1 (G protein subunit beta 1)
- GNGT1 (G protein subunit gamma transducin 1)
- ITGB1 (integrin subunit beta 1)
- MIR196A1 (microRNA 196a-1)
- MIR337 (microRNA 337)
- RADIL (Rap associating with DIL domain)
- RALGDS (ral guanine nucleotide dissociation stimulator)
- RAP1A (RAP1A, member of RAS oncogene family)
- RAP1B (RAP1B, member of RAS oncogene family)
- RAP2A (RAP2A, member of RAS oncogene family)
- RAPGEF6 (Rap guanine nucleotide exchange factor 6)
- RASSF1 (Ras association domain family member 1)
